# PPARG (peroxisome proliferator activated receptor gamma)

Organism: Homo sapiens
Source: ChEA3 tissue library, adipose
Content: genes co-expressed with the factor in samples of this tissue

Co-expressed genes (300):
MGST3, PCCA, MTARC1, FBXO27, PECR, NDUFA10, ACAT1, ACOT13, MYLIP, ENSA, ATPAF1, PLAAT3, SLC25A33, C22orf39, ALDH3A2, AIG1, STAT5A, MCCC1, CYB5A, SGCG, FAM89A, SUCLG1, MRAS, FAH, NIPSNAP2,
ECHS1, PFKFB1, MRPS14, FFAR4, STAU2, FAM47E-STBD1, GRK3, AK2, FAM120AOS, FUNDC2, NDN, QTMAN, ACO1, VTI1B, COQ6, TIMM21, DGAT1, RTN3, PIGP, NDUFAF5, PPP2R5A, HADH, UQCRC2, LAIR1, HIBADH,
COX6B1, MAPK10, ACADSB, EBAG9, CIDEC, PLAAT5, CZIB, AIFM2, CALB2, CS, NIT2, TYRO3, DHRS7B, RBP4, S100B, PPP1R1A, NDUFA9, LIAS, PEX11A, ST3GAL6, ACAD11, ALDH5A1, ACOT4, PHYH, CYSTM1,
SHMT1, DIS3L, LRRC28, CDKN2C, DHRS3, AMZ2, COX6C, NDUFB5, COQ8A, MGST2, ALDH9A1, TMEM14B, MTARC2, BTBD6, COX4I1, TSGA10, FAHD2A, STOX1, ABCD2, ICAM2, MLX, MTHFD1, GYG2, DECR1, ACSL1,
MRPS33, ATP5PF, AZGP1, HINT2, DMRTA1, CIMIP2B, ECH1, ECHDC3, EIF3K, GTF3A, SUOX, NDUFB9, MSRA, RBPMS2, NIT1, IDH3A, IGF1, PPP1R1B, PRDX6, IDNK, ELMOD3, ME3, CHPT1, PDHA1, TSPAN3,
KLB, USE1, HPSE2, AKR1C2, HIGD2A, DNAJC19, GLYAT, EMC3, NFU1, RP11-178C3.1, SELENBP1, MT-CO2, ETFB, MRS2, COA5, MPC1, SLC1A3, ISOC1, STRADB, SOD1, OSCP1, TMEM218, RIDA, NUBPL, PFDN1,
ABHD1, MRPS25, TRDC, PCBD1, THRSP, EPHX2, COX14, SLC29A4, CDADC1, TRIM69, PIR, ATP23, NDUFA6, MRPS15, ADORA1, ATP5MG, MTMR10, GSTK1, CNTFR, CCDC69, ASH2L, KCNIP2, ADI1, TIMP4, IMMP2L,
PEX19, CEBPA, AAMDC, YIPF6, SLC2A4, PTGR2, NDUFB4, QDPR, ZFP3, DHRS12, COX7A1, HEBP2, RRAGD, TMEM254, ANKRD46, LTAP1, APOD, FHIT, LMO2, HIBCH, METTL5, PSMC1, CHMP2A, COXFA4, MAOB,
ATP5PO, VCF2, ATP5F1C, ACOX2, GPD1, NDUFS4, MTIF3, SNN, SGK2, OARD1, PEBP1, FLAD1, CD40, ASB8, IDH3B, MRPL24, ALDH2, LYRM1, MAPDA, GPAM, NTPCR, MCUR1, PJA1, ZBED11, MECR,
EIF2B1, LRRC55, JHY, MSRB2, HSDL2, PLEKHA8P1, PTGER3, IAH1, OXCT1, HACL1, SLC48A1, PET100, CHCHD10, DCTN6, DLD, ASPA, TTC1, LETMD1, NDUFB8, MDH1, PHKA2, ABHD14B, SMIM19, MT-ND4L, SDHD,
CHCHD3, ALDH6A1, ORMDL3, HMCES, ANAPC16, ACVR1C, NAALAD2, PGCKA1, CDHR3, FZD4, MT-ND3, PPA1, NQO2, PRDX2, RMDN1, OSBPL1A, MT-CO3, MRPS28, KIAA0408, DEFB132, UBE2D4, MCCC2, MYOC, MARCHF2, MICOS10,
ISCU, BCAP31, LDHB, ATP6V1E1, RILP, LSM3, ZNF541, INPP5K, COX17, PRXL2A, ALDOC, DHRS11, RGCC, EIF2B3, HTATSF1, PNPLA4, NDUFAF4, NDUFA1, BOK, ELOVL5, TJP2, SLC25A16, NXNL1, EPHX1, G0S2
